# metolazone

Organism: Homo sapiens
Source: DSigDB
Evidence: approved drug, ChEMBL activity

Targets (1):
- HSD17B10 (hydroxysteroid 17-beta dehydrogenase 10): Potency 31622.8 nM
